Organism: Homo sapiens
Source: Harmonizome dataset Reactome Pathways 2024
Set type: pathway
Association: protein-pathway associations from curated pathways
Measurement: association by literature curation

Genes (43):
ARL13B CETN1 CFTR DYNC1H1 DYNC1I1 DYNC1I2 DYNC1LI1 DYNC1LI2 DYNLL1 DYNLL2 HDAC6 HSF1 HSP90AA1 IFT88 PARK7 PCNT PRKN RPS27A TUBA1A TUBA1B TUBA1C TUBA3C TUBA3E TUBA4A TUBA4B
TUBA8 TUBAL3 TUBB1 TUBB2A TUBB2B TUBB3 TUBB4A TUBB4B TUBB6 TUBB8 TUBB8B UBA52 UBB UBC UBE2N UBE2V1 VCP VIM

Gene list: Aggrephagy
Selective degradation of protein aggregates by macroautophagy. (Gene Ontology, GO_0035973)
Link: https://reactome.org/PathwayBrowser/#/R-HSA-9646399
